Organism: Homo sapiens
Source: Harmonizome dataset GO Biological Process Annotations 2025
Set type: biological process
Association: gene-biological process associations from curated gene annotations
Measurement: association by literature curation

Genes (37):
- CPEB4 (cytoplasmic polyadenylation element binding protein 4)
- GNAQ (G protein subunit alpha q)
- GRIA2 (glutamate ionotropic receptor AMPA type subunit 2)
- GRIK4 (glutamate ionotropic receptor kainate type subunit 4)
- GRIN2B (glutamate ionotropic receptor NMDA type subunit 2B)
- GRM5 (glutamate metabotropic receptor 5)
- FMR1 (fragile X messenger ribonucleoprotein 1)
- HOMER3 (homer scaffold protein 3)
- GRM4 (glutamate metabotropic receptor 4)
- PTK2B (protein tyrosine kinase 2 beta)
- FYN (FYN proto-oncogene, Src family tyrosine kinase)
- GRM6 (glutamate metabotropic receptor 6)
- HOMER2 (homer scaffold protein 2)
- APP (amyloid beta precursor protein)
- GRIK3 (glutamate ionotropic receptor kainate type subunit 3)
- GRIN3A (glutamate ionotropic receptor NMDA type subunit 3A)
- GRIN2C (glutamate ionotropic receptor NMDA type subunit 2C)
- GRIN3B (glutamate ionotropic receptor NMDA type subunit 3B)
- GRM7 (glutamate metabotropic receptor 7)
- GRM3 (glutamate metabotropic receptor 3)
- GRID2 (glutamate ionotropic receptor delta type subunit 2)
- GRIA3 (glutamate ionotropic receptor AMPA type subunit 3)
- GPRIN1 (G protein regulated inducer of neurite outgrowth 1)
- GRIK5 (glutamate ionotropic receptor kainate type subunit 5)
- HOMER1 (homer scaffold protein 1)
- CDK5R1 (cyclin dependent kinase 5 regulatory subunit 1)
- GRIN2A (glutamate ionotropic receptor NMDA type subunit 2A)
- CLN3 (CLN3 lysosomal/endosomal transmembrane protein, battenin)
- GRM1 (glutamate metabotropic receptor 1)
- TRPM1 (transient receptor potential cation channel subfamily M member 1)
- PLCB1 (phospholipase C beta 1)
- GRIK1 (glutamate ionotropic receptor kainate type subunit 1)
- GRM8 (glutamate metabotropic receptor 8)
- GRIA4 (glutamate ionotropic receptor AMPA type subunit 4)
- GRM2 (glutamate metabotropic receptor 2)
- GRIN2D (glutamate ionotropic receptor NMDA type subunit 2D)
- KCNB1 (potassium voltage-gated channel subfamily B member 1)

Gene set: glutamate receptor signaling pathway
A series of molecular signals initiated by the binding of glutamate to a glutamate receptor on the surface of a target cell, and ending with regulation of a downstream cellular process, e.g. transcription. (Gene Ontology, GO_0007215)
Link: http://amigo.geneontology.org/amigo/term/GO:0007215
